respiratory metabolism: decreased
Candida albicans SC5314, Candida Genome Database phenotype annotations

Growth with energy derived from respiration; growth on a non-fermentable carbon source. Examples of non-fermentable carbon sources include glycerol, ethanol, and lactate.

Genes whose perturbation gives this phenotype (2):
- GRP2 (Grp2p): null, homozygous diploid, classical genetics PMID:29017767
- CHO1 (CDP-diacylglycerol-serine O-phosphatidyltransferase): null, homozygous diploid, classical genetics, trypan blue and eosin Y indicator plates used to detect mitochondrial dysfunction; dyes taken up mor PMID:20132453
